Compound: 5'-adenylic acid
Species: Homo sapiens
Database: DSigDB
Evidence: text mining of abstracts

Genes named with it (58):
- ADK (adenosine kinase): PMID 19731371, 24192367, 22343032, 20163968, 23777714, 22416759
- AURKB (aurora kinase B): PMID 20622541, 21294237, 22484146, 21360538, 23383621, 20712420
- MZB1 (marginal zone B and B1 cell specific protein): PMID 23792266, 21895607, 20692463, 20692463, 23284775, 19914336
- ADIPOR2 (adiponectin receptor 2): PMID 22103713, 21933602, 23667684, 23266767, 21820685
- INS (insulin): PMID 23615258, 23051152, 21856125, 21619907, 22758368, 23829931
- ADA (adenosine deaminase): PMID 20045541, 24074367, 22331499, 21281872, 20919571, 23897810
- DDR2 (discoidin domain receptor tyrosine kinase 2): PMID 22306241, 20847170, 24170887, 20082613, 24889611, 20156166
- ATP8A2 (ATPase phospholipid transporting 8A2): PMID 20579354, 21072561, 20164921, 24616449, 23028948, 20104869
- GINS1 (GINS complex subunit 1): PMID 22859732, 21111594, 22583536, 21304897, 22183856, 21535797
- ACKR5 (atypical chemokine receptor 5): PMID 21775660, 24791887, 24791887, 20128801, 20092994, 20092994
- PNPLA3 (patatin like domain 3, 1-acylglycerol-3-phosphate O-acyltransferase): PMID 21505371, 22103713, 24464605, 24594673, 21933602, 23667684
- PTK2B (protein tyrosine kinase 2 beta): PMID 22035179, 20404047, 22593441, 24045154, 24626642
- IL10 (interleukin 10): PMID 22624049, 21281872, 22562518, 20351312, 24801497, 23496248
- APTX (aprataxin): PMID 20399152, 21984210, 20687492, 20687492, 20687492, 21502511
- RAC1 (Rac family small GTPase 1): PMID 21795713, 23744610, 22995723, 23203066, 21908593
- CALCA (calcitonin related polypeptide alpha): PMID 21806987, 21571003, 19906139, 22074193, 21748786
- DUSP8 (dual specificity phosphatase 8): PMID 23792266, 23284775, 23533638, 23533638, 21975601, 22372570
- BDNF-AS (BDNF antisense RNA): PMID 21975601, 22691937, 22691937, 24006675, 23378337
- PRDX2 (peroxiredoxin 2): PMID 19833409, 22548476, 23991870, 23176498, 22750979, 22524543
- LDHA (lactate dehydrogenase A): PMID 24297416, 23345548, 21617579, 21968246, 23488475
- ATP1B1 (ATPase Na+/K+ transporting subunit beta 1): PMID 19995563, 19919670, 20974138, 22948143, 23183240, 20517942
- PTBP2 (polypyrimidine tract binding protein 2): PMID 22526873, 23945037, 21935689, 22844247, 20489206
- WDTC1 (WD and tetratricopeptide repeats 1): PMID 22531486, 21993793, 23860249, 22065577, 22284532, 22733015
- GPX1 (glutathione peroxidase 1): PMID 21737497, 20399225, 20399225, 22998137, 23829996, 23416111
- MTOR (mechanistic target of rapamycin kinase): PMID 23615258, 20703092, 21856125, 19966861, 20878915, 22758368
- ADCY8 (adenylate cyclase 8): PMID 21978991, 22693534, 24469067, 24628976, 24628976, 22154558
- MTG1 (mitochondrial ribosome associated GTPase 1): PMID 22684067, 20451532, 22819813, 20007608, 19766732, 21372131
- RAB1A (RAB1A, member RAS oncogene family): PMID 21680813, 22872634, 23696742, 21990428, 23572077
- PDE4A (phosphodiesterase 4A): PMID 20082613, 22836144, 21458469, 21458469, 22735051, 22421457
- TNF (tumor necrosis factor): PMID 22332127, 22847996, 22421457, 23533638, 23533638, 24006675
- APRT (adenine phosphoribosyltransferase): PMID 20355289, 22030851, 21163352, 22859732, 21161045, 24141603
- ABCA1 (ATP binding cassette subfamily A member 1): PMID 18955270, 22129035, 20643408, 20643408, 22714800, 23711171
- DHDDS (dehydrodolichyl diphosphate synthase subunit): PMID 21993793, 23639520, 23345548, 23711171, 21502511, 24565675
- MAPK3 (mitogen-activated protein kinase 3): PMID 24409147, 20427483, 20489206, 22495985, 21975601
- HPD (4-hydroxyphenylpyruvate dioxygenase): PMID 22343032, 21737497, 23615994, 23804202, 19766732, 24927133
- IL6 (interleukin 6): PMID 24801497, 24407238, 23533638, 23533638, 24006675, 23829996
- PRRT2 (proline rich transmembrane protein 2): PMID 24116273, 24769160, 22921370, 24843413, 23378337
- JUP (junction plakoglobin): PMID 22447671, 22447671, 21435182, 21682567, 20689756, 21607083
- CSF2RA (colony stimulating factor 2 receptor subunit alpha): PMID 20852360, 20451652, 23505436, 22871402, 24051271
- F9 (coagulation factor IX): PMID 23202336, 23002211, 20558612, 21698293, 22819813, 24306059
- PDE1B (phosphodiesterase 1B): PMID 20463817, 22928977, 23233287, 21069698, 22447968, 24815749
- DHFR (dihydrofolate reductase): PMID 20192821, 22415305, 24565675, 21246601, 24008375, 23019413
- LNPEP (leucyl and cystinyl aminopeptidase): PMID 22969430, 22969430, 24272071, 24509166, 24359721, 21243442
- AMPD3 (adenosine monophosphate deaminase 3): PMID 24066180, 24066180, 24066180, 22415305, 22415305, 21519809
- CBL (Cbl proto-oncogene): PMID 19944580, 22583536, 19570670, 19570670, 24843413, 24164426
- STK11 (serine/threonine kinase 11): PMID 21680840, 23720287, 20873794, 20558612, 22052076, 20615625
- LEP (leptin): PMID 19601981, 21856125, 21505371, 19906139, 20548306, 23266767
- EPHB2 (EPH receptor B2): PMID 20427483, 22065583, 24769160, 24815749, 25027642, 21745208
- REG3A (regenerating family member 3 alpha): PMID 22997138, 22997138, 23274765, 23274765, 20398264, 20398264
- KHSRP (KH-type splicing regulatory protein): PMID 21545145, 22844247, 22847996, 21484576, 21484576
- OPTN (optineurin): PMID 24144488, 21435182, 22553809, 23192349, 23533638, 23533638
- ADIPOR1 (adiponectin receptor 1): PMID 24594673, 21933602, 21933602, 23667684, 23266767, 21820685
- GCG (glucagon): PMID 23051152, 23800036, 19906139, 24603111, 24603111
- IRF6 (interferon regulatory factor 6): PMID 23024464, 24407238, 22108548, 24565675, 23829996, 25024388
- IL13 (interleukin 13): PMID 21195943, 22192967, 21130378, 22624049, 22186236, 21281872
- AK1 (adenylate kinase 1): PMID 22948143, 22876783, 22876783, 22819813, 21556322, 24495878
- ENTPD1 (ectonucleoside triphosphate diphosphohydrolase 1): PMID 22645477, 22540145, 22540145, 22997289, 23678003, 21063242
- STAT3 (signal transducer and activator of transcription 3): PMID 19601981, 22552116, 22552116, 24626642, 24626642
